Disease: Ferguson-Smith tumor
Species: Caenorhabditis elegans
Database: Alliance of Genome Resources disease annotations
Identifier: DOID:5585
Synonyms: epithelioma, self-healing squamous, 1; ESS1; familial keratoacanthoma; Ferguson-Smith type epithelioma; MSSE; multiple self-healing epithelioma of Ferguson-Smith
Parent terms: is a keratoacanthoma
Evidence codes: IEA electronic annotation

Associated genes (2):
- daf-1 (Cell surface receptor daf-1): implicated via orthology, IEA based on TGFBR1 (Hsa)
- sma-6 (Serine/threonine-protein kinase receptor sma-6): implicated via orthology, IEA based on TGFBR1 (Hsa)
